Organism: Mus musculus
Source: Gene Ontology annotations
Aspect: molecular function
Evidence codes: EXP inferred from experiment; IBA biological aspect of ancestor; IEA electronic annotation; IMP mutant phenotype; ISO sequence orthology; ISS sequence or structural similarity

Genes annotated directly (1):
- Ddah1 (dimethylarginine dimethylaminohydrolase 1): enables, EXP PMID:17273169; IMP (part of positive regulation of nitric-oxide synthase activity; part of positive regulation of nitric oxide-cGMP mediated signal transduction) PMID:19917889; IMP PMID:21493890; IMP PMID:37296100; 6 more

Shown not to apply (1):
- Ddah2 (DDAH family member 2, ADMA independent): enables, IMP PMID:37296100

GO term: dimethylargininase activity
Catalysis of the reaction: N(G),N(G)-dimethyl-L-arginine + H2O = dimethylamine + L-citrulline.
Identifier: GO:0016403
Parent terms: is a hydrolase activity, acting on carbon-nitrogen (but not peptide) bonds, in linear amidines
